Gene set: increased kidney iron level
Species: Mus musculus (genes given as human orthologs)
Database: Harmonizome dataset MGI Mouse Phenotype Associations 2023
Description: increase in the amount of iron present in the renal tissue (Mammalian Phenotype Ontology, MP_0010375)
Set type: phenotype
Association: gene-phenotype associations from phenotyping studies of knockout mice
Measurement: association by various assays depending on phenotype

Genes (13):
- ADD2 (adducin 2)
- ANK1 (ankyrin 1)
- EPB41 (erythrocyte membrane protein band 4.1)
- HJV (hemojuvelin BMP co-receptor)
- HK1 (hexokinase 1)
- HPR (haptoglobin-related protein)
- HPX (hemopexin)
- HYAL2 (hyaluronidase 2)
- IREB2 (iron responsive element binding protein 2)
- KLF1 (KLF transcription factor 1)
- SLC40A1 (solute carrier family 40 member 1)
- SPTA1 (spectrin alpha, erythrocytic 1)
- SPTB (spectrin beta, erythrocytic)
